phosphatidic acid metabolic process
Gallus gallus, Gene Ontology annotations

The chemical reactions and pathways involving phosphatidic acid, any derivative of glycerol phosphate in which both the remaining hydroxyl groups of the glycerol moiety are esterified with fatty acids.

Identifier: GO:0046473
Synonyms: phosphatidic acid metabolism
Parent terms: is a glycerophospholipid metabolic process
Child terms with annotated genes: phosphatidic acid biosynthetic process (19)
Aspect: biological process
Evidence codes: IEA electronic annotation

Genes annotated directly (3):
- PLA2G10 (phospholipase A2 group X): involved in, IEA
- PLA2G5 (phospholipase A2 group V): involved in, IEA
- DGKH (diacylglycerol kinase eta): involved in, IEA

Further genes annotated to more specific terms (18):
DGKD, DGKE, GPAT2, PRR29, DGKA, AGPAT2, LIPI, PLD1, ABHD8, DGKB, DGKK, AGPAT1, ABHD4, DGKG, LIPH, DGKZ, DGKI, DGKQ
